Organism: Homo sapiens
Source: Harmonizome dataset GO Biological Process Annotations 2015
Set type: biological process

Genes (1):
- HCK (HCK proto-oncogene, Src family tyrosine kinase)

Gene set: respiratory burst after phagocytosis
A phase of elevated metabolic activity, during which oxygen consumption increases, that occurs in neutrophils, monocytes, and macrophages shortly after phagocytosing material. An enhanced uptake of oxygen leads to the production, by an NADH dependent system, of hydrogen peroxide (H2O2), superoxide anions and hydroxyl radicals, which play a part in microbiocidal activity. (Gene Ontology, GO_0045728)
Link: http://amigo.geneontology.org/amigo/term/GO:0045728
